GO term: multicellular organismal-level water homeostasis
Species: Rattus norvegicus
Database: Gene Ontology annotations
Description: A chemical homeostatic process involved in the maintenance of a steady state level of water within extracellular body fluids, such as blood, xylem or phloem, of a multicellular organism. This is distinct from maintenance of cellular homeostasis, which occurs within a cell.
Identifier: GO:0050891
Synonyms: multicellular organismal water homeostasis
Parent terms: is a regulation of body fluid levels; is a multicellular organismal-level chemical homeostasis
Child terms with annotated genes: renal water homeostasis (18)
Aspect: biological process
Evidence codes: IEA electronic annotation; IMP mutant phenotype; ISO sequence orthology; ISS sequence or structural similarity; TAS traceable author statement

Genes annotated directly (9):
- Aqp4 (aquaporin 4): acts upstream of or within, ISO | involved in, ISS; ISO
- Ext2 (exostosin glycosyltransferase 2): acts upstream of or within, ISO
- Avp (arginine vasopressin): involved in, IMP PMID:15231996
- Umod (uromodulin): acts upstream of or within, ISO
- Trpv4 (transient receptor potential cation channel, subfamily V, member 4): involved in, IMP PMID:23136043; IEA; ISO
- Ext1 (exostosin glycosyltransferase 1): acts upstream of or within, ISO
- Nppa (natriuretic peptide A): involved in, TAS PMID:11751587
- Aqp1 (aquaporin 1): acts upstream of or within, ISO | involved in, ISO
- Scnn1b (sodium channel epithelial 1 subunit beta): acts upstream of or within, ISO | involved in, ISS; ISO

Genes annotated directly: involved in, ISS; ISO (4):
- Cftr (CF transmembrane conductance regulator)
- Scnn1a (sodium channel epithelial 1 subunit alpha)
- Bpifa1 (BPI fold containing family A, member 1)
- Scnn1g (sodium channel epithelial 1 subunit gamma)

Further genes annotated to more specific terms (14):
Adcy6, Akap11, Akr1b1, Aqp2, Aqp3, Aqp6, Aqp7, Atp6v1b1, Avpr2, Ctns, Has2, Hyal2, Sctr, Wfs1
